Organism: Homo sapiens
Source: Enrichr library Rummagene signatures
Set type: gene sets mined from supplementary tables of open-access papers
Resource: https://rummagene.com/

Labelled down (423):
APOB, PDE4D, INHBE, IDO2, DTWD2, MTERF1, MCOLN2, CALCRL, AURKC, SLC36A4, SLC38A7, SETMAR, PHLDB2, NOP16, SLC25A1, RAB6D, POGZ, WDR53, STARD7, MBOAT2, LRMDA, RAPH1, TKFC, WASHC5, GLRX,
CAPZA2, VPS45, ZFP64, ABHD4, SLC47A2, LRRK2, TEX2, MDGA1, SLC13A3, ADA, LAMA1, LIMK1, SRGAP3, MAOB, WDR81, LDAH, CYP2A7, FTH1, SLC9A1, METTL27, EEF2K, USP15, ATP6V0E2, C8orf44-SGK3, RNLS,
RAB5B, ANAPC4, CLN8, SLC6A19, BIRC3, SPON1, USP4, USP47, GNAI1, SLC39A1, AGMO, B3GALT1, VAPA, ABI2, SERPINB13, CNOT11, ACTG1, VAMP8, DAD1, PRKAR2B, TPCN2, MFN2, SLC5A1, CYP2C18, MTHFS,
CYP3A5, A1CF, PLB1, CTSL, RTN1, GPR137B, SLC17A5, CBR4, SLC52A3, SLC35F2, GABRB3, XIAP, SLC10A2, CYP2B6, HAAO, CLINT1, BRIX1, DGAT1, B3GNT9, ABCG2, CNNM2, SLC31A1, NLK, HSPA2, VAC14,
CYP2J2, BIRC2, SLC15A4, MAPKAPK3, BIRC8, SLCO1B1, SLCO1B3, LDB3, AP3S2, HMCN1, POGK, CCNG2, RNASET2, GGT1, SLC28A3, MAT2B, GGTLC1, NKX2-2, RAB1A, CELA1, GGTLC2, OVOL1, MTMR14, MIOX, SLC36A2,
PRKG1, RAD17, PLEKHG6, COQ3, TSPAN3, CYLD, RABEP1, MYCBP, ATP1B1, MRPL48, BDH1, EIF4G1, GTF2IRD2B, TASOR, NIPBL, ATG7, TBCEL, ANK1, IDNK, RAB1C, AP3D1, PI16, ETV6, STAC2, MORN4,
INPP5F, PHETA1, ARHGAP8, SEC61G, CYP2F2P, PIGG, NR1I3, SEMA4A, FAR1, TRAF1, RAB6A, SRR, PANK2, SIDT2, OCA2, FREM1, PFDN6, GGT2P, PAK1, GTF2IRD2, RAB1B, FHL3, IQCE, PLPP1, TTC17,
TOPORS, ARHGAP20, SCAMP1, CLN6, ACSL5, CMA1, CTNNB1, EHD1, SLC46A3, SLC20A1, ACOX3, APLP2, SLC36A1, MITF, LDLRAP1, RTTN, GAS2L1, TRAF3, USP3, LRRC40, CLN3, NPY2R, TGFBI, CEP164, ABCC3,
TPCN1, ABCA1, CCNC, TMPRSS15, TAF13, FTMT, CA13, MUC2, SLC23A2, SLC32A1, DOCK1, CLIC4, ABHD17A, AGA, SLC6A1, ACACA, FMO4, ABCC1, USP36, GGACT, GLA, SLC10A3, DST, KICS2, MED31,
RAB43, SLC13A1, STRA6, PRKAG1, TCAF2, SAT2, CNOT9, TMPRSS11D, TRAF6, SBNO1, CEPT1, SYP, LRRC4B, CLIP1, DDO, GRAMD1B, SLC24A5, EMG1, ATP7A, PPP1R37, CIB2, SNX33, TMEM106A, TNXA, RYK,
ALDH8A1, M6PR, CTSD, HACD2, HPGDS, APMAP, ACOT8, SLC15A2, SLC6A5, MIB1, DOLPP1, DRD5, ARHGEF10, CREB1, NKX3-2, PRKACB, MOGAT2, SLC22A15, VPS39, CHN2, RNF31, TRAF5, TMEM63C, HECTD1, PRKAG3,
ELOVL4, DHDH, PIGW, ATRAID, RPL38, RHBDF1, DDR1, GCNT1, RAB4B, ALAS2, PGS1, NOTCH4, TRAPPC2L, CYP2A13, BEST1, RCBTB2, TUBA1A, RCOR3, GAA, FH, ATXN1, BNIPL, GDAP2, TRAF2, ME1,
MFSD8, TPTE, PLIN5, ANXA4, FGFR1, LOXL2, GTF2A2, TFAP4, PSMC3, SOX12, L3HYPDH, CLN5, EGR4, SLCO1B7, DAO, PRSS12, NAGA, ATP11B, SOAT1, AP3B2, TF, SPG11, DSTYK, LATS1, CRISPLD1,
ACTN2, PSME3, TSHR, HTR2B, ENTPD3, ADGB, ASPSCR1, ZMYM1, SLC26A11, EPHX3, SLC26A5, PEX12, MON1A, ALDH7A1, RRAGD, HSPA8, NR5A2, NXT1, LIPF, RTN4, GGT3P, TEP1, SREBF2, VPS52, EZR,
SLC38A12, PIEZO2, LRRC57, CYP2A6, TRPM2, PANK1, SLC16A4, KNDC1, SYVN1, SLC8B1, ABCD1, SLC44A2, MED21, SLC47A1, KTN1, TMC5, PSAP, SLC2A13, CTNND2, VPS18, GINS4, CHIC2, POLG, RAB9B, FLVCR2,
SLC16A12, DRAP1, SLC60A2, INTS12, PISD, CYP2F1, GGTLC3, UBC, SCYL2, SLC7A2, KCNQ1, LHX1, CTSV, DAXX, NCKAP1, TPK1, CYP20A1, RAB6C, FRMD5, TPTE2, TMEM116, TCAF2C, TNXB, MFN1, TMEM41A,
MXI1, ACMSD, DDX10, FST, RAC1, HSPG2, SPNS1, SLC46A1, TRPM5, SGK3, TMUB2, CENPB, SLC7A1, CYP46A1, SLC16A9, CREBBP, NIFK, RIDA, SLC8A1, AADAT, ADRA1B, DUSP14, XPNPEP3

Gene set: PMC9249923-41467 2022 31385 MOESM4 ESM.xlsx-S1b 766 Sig Down-Uniprot Id Human
Study: PMC9249923
